# Breast_Cappelletti08_17genes_ResponderToremifene_up

Organism: Homo sapiens
Source: GeneSigDB
Tissue: Breast
Study organism: Human
Platform: Custom cDNA Array
Source paper: PMID 18508997, Table2a1

Table 2 Genes positively associated  with response to pre-operative toremifene treatment   in women aged 65 years or older with operable or locally advanced ER-positive breast cancer

Genes (16):
- COQ8B (coenzyme Q8B)
- SYAP1 (synapse associated protein 1)
- UBA52 (ubiquitin A-52 residue ribosomal protein fusion product 1)
- ZNF558 (zinc finger protein 558)
- MAPK8 (mitogen-activated protein kinase 8)
- DYNLT2 (dynein light chain Tctex-type 2)
- CLPTM1 (CLPTM1 regulator of GABA type A receptor forward trafficking)
- VPS39 (VPS39 subunit of HOPS complex)
- MNT (MAX network transcriptional repressor)
- SBNO1 (strawberry notch homolog 1)
- INPP4B (inositol polyphosphate-4-phosphatase type II B)
- CLEC2D (C-type lectin domain family 2 member D)
- FRS2 (fibroblast growth factor receptor substrate 2)
- BPHL (biphenyl hydrolase like)
- C1QTNF7 (C1q and TNF related 7)
- PIAS1 (protein inhibitor of activated STAT 1)
